WAY-616368
Homo sapiens, Probes & Drugs

Targets (13):
- RAB9A (RAB9A, member RAS oncogene family): biochemical pActivity 5.65
- KDM4E (lysine demethylase 4E): biochemical pActivity 4.4
- F2 (coagulation factor II, thrombin): biochemical pActivity 4.53
- PSMD14 (proteasome 26S subunit, non-ATPase 14): biochemical pActivity 4.63
- HPGD (15-hydroxyprostaglandin dehydrogenase): biochemical pActivity 4.4
- NPC1 (NPC intracellular cholesterol transporter 1): biochemical pActivity 5.7
- FTL (ferritin light chain): biochemical pActivity 4.55
- PHKA2 (phosphorylase kinase regulatory subunit alpha 2): biochemical pActivity 4.5
- PDLIM7 (PDZ and LIM domain 7): cellular pActivity 4.6
- SMN1 (survival of motor neuron 1, telomeric): biochemical pActivity 6.05
- TDP1 (tyrosyl-DNA phosphodiesterase 1): biochemical pActivity 4.75
- RORC (RAR related orphan receptor C): biochemical pActivity 4.85
- MAPT (microtubule associated protein tau): biochemical pActivity 4.9
